# GO0034707 chloride channel complex

Organism: Mus musculus
Source: miEAA, miRWalk GO mature

microRNAs (22):
mmu-miR-9-5p, mmu-miR-181a-5p, mmu-miR-541-5p, mmu-miR-324-3p, mmu-miR-19b-3p, mmu-miR-34b-5p, mmu-miR-297a-5p, mmu-miR-425-5p, mmu-miR-190a-5p, mmu-miR-136-5p, mmu-miR-7b-5p, mmu-miR-17-5p, mmu-miR-149-5p, mmu-miR-24-3p, mmu-miR-223-3p, mmu-miR-15a-5p, mmu-let-7b-5p, mmu-miR-340-5p, mmu-miR-30e-5p, mmu-miR-26a-5p, mmu-miR-758-3p, mmu-miR-301b-3p
